Relations of Saccharomyces cerevisiae GLE1 in curated interaction databases, through Pathway Commons

GLE1 interacts with ADH1 (BioGRID) [PMID 18046405]; BMS1 (IntAct) [PMID 10684247]; CCR4 (BioGRID) [PMID 29158339]; CTR9 (IntAct) [PMID 10684247]; ENO2 (BioGRID) [PMID 18046405]; HAS1 (IntAct) [PMID 10684247]; KRR1 (IntAct) [PMID 10684247]; NAB2 (IntAct) [PMID 15208322]; NDC1 (IntAct) [PMID 10684247, 27194810]; NOC4 (IntAct) [PMID 10684247]; NOP14 (IntAct) [PMID 10684247]; NOP16 (IntAct) [PMID 10684247]; NSA2 (IntAct) [PMID 10684247]; NUP133 (IntAct/BioGRID) [PMID 10684247, 18046405]; NUP188 (IntAct/BioGRID) [PMID 10684247, 18046405]; NUP85 (IntAct) [PMID 10684247]; OLA1 (IntAct) [PMID 10684247]; PNO1 (IntAct) [PMID 10684247]; SNU13 (IntAct) [PMID 10684247].
GLE1 is in a complex with NDC1 (IntAct) [PMID 11574060, 14681455, 17440484, 29539637]; NUP133 (IntAct) [PMID 11574060, 14681455, 17440484, 29539637]; NUP188 (IntAct) [PMID 11574060, 14681455, 17440484, 29539637]; NUP85 (IntAct) [PMID 11574060, 14681455, 17440484, 29539637].